methylosome
Xenopus tropicalis, Gene Ontology annotations

A large (20 S) protein complex that possesses protein arginine methyltransferase activity and modifies specific arginines to dimethylarginines in the arginine- and glycine-rich domains of several spliceosomal Sm proteins, thereby targeting these proteins to the survival of motor neurons (SMN) complex for assembly into small nuclear ribonucleoprotein (snRNP) core particles. Proteins found in the methylosome include the methyltransferase JBP1 (PRMT5), pICln (CLNS1A), MEP50 (WDR77), and unmethylated forms of SM proteins that have RG domains.

Identifier: GO:0034709
Synonyms: 20S methylosome; 20S methyltransferase complex
Parent terms: is a methyltransferase complex; part of cytoplasm
Aspect: cellular component
Evidence codes: IEA electronic annotation

Genes annotated directly (1):
- clns1a (chloride channel, nucleotide-sensitive, 1A): part of, IEA
